GO term: regulation of synaptic vesicle endocytosis
Species: Bos taurus
Database: Gene Ontology annotations
Description: Any process that modulates the frequency, rate or extent of synaptic vesicle endocytosis.
Identifier: GO:1900242
Parent terms: is a regulation of endocytosis; is a regulation of synaptic vesicle recycling
Regulates: regulates synaptic vesicle endocytosis
Child terms with annotated genes: positive regulation of synaptic vesicle endocytosis (2)
Aspect: biological process
Evidence codes: IBA biological aspect of ancestor; IEA electronic annotation

Genes annotated directly (1):
- LRRK2 (leucine rich repeat kinase 2): involved in, IBA; IEA

Genes annotated directly: involved in, IEA (7):
- ACTB (actin beta)
- ACTG1 (actin gamma 1)
- DGKQ (diacylglycerol kinase theta)
- PARK7 (Parkinsonism associated deglycase)
- PIP5K1C (phosphatidylinositol-4-phosphate 5-kinase type 1 gamma)
- PPP3CB (protein phosphatase 3 catalytic subunit beta)
- RAC1 (Rac family small GTPase 1)

Further genes annotated to more specific terms (2):
ABCA13, TOR1A
